Organism: Homo sapiens
Source: DoRothEA, low-confidence levels D and E
Confidence scale: A (highest, curated) to E (lowest, predicted from motifs or co-expression)

Confidence E, negative mode of regulation (497):
AAR2, ABCF3, ABT1, AKAP8, AKIRIN2, ALOX5, AMBRA1, AMMECR1L, ANAPC7, ANKRD13D, ANKRD52, ANKRD54, AP1M1, AP2A1, AP2A2, AP3D1, AP5B1, AP5Z1, APMAP, ARHGAP27, ARIH2, ARMC12, ARRB2, ASB13, ASB6,
ATG13, ATG16L1, ATG4D, ATG9A, ATP13A1, ATXN7L3, B9D2, BAHD1, BAP1, BAX, BEST1, BET1L, BICRA, BIN2, BLOC1S3, BLOC1S4, BRD1, BRD2, BRD4, BRMS1, BRPF1, BUD13, C19orf12, C1orf162, C2CD2L,
C3orf62, CACTIN, CANT1, CAPN15, CARD6, CARM1, CC2D1B, CCAR2, CCDC137, CCDC157, CCDC174, CCDC71, CCND3, CCNJ, CD2BP2, CDC25B, CDIPT, CDK5R1, CDR2L, CEACAM4, CFP, CHERP, CHFR, CHMP7, CLCN7,
CLK2, CLN3, CLPTM1L, CNOT11, CNP, COG8, COLGALT1, COMMD5, CPSF7, CRAMP1, CRTC2, CSNK2A2, CSRNP2, CTBP1, CTDP1, CTDSP1, CTU2, CWF19L1, CYP20A1, DAZAP1, DBNL, DDA1, DDX20, DDX23, DDX51,
DEDD, DEF8, DENND4B, DFFB, DGCR8, DHX16, DHX30, DNAJB12, DOK1, DOK3, DOT1L, DRG2, E2F4, E2F6, EDC3, EDEM2, EGLN2, EHMT1, EIF1AD, EIF2B4, ELAVL1, ELK1, ELOA, ENTR1, EPHB4,
ESS2, EXOSC2, FAF2, FAM193A, FAM222B, FBRS, FBXL12, FEM1A, FERMT3, FGD2, FHIP1B, FKRP, FLOT2, FOXK2, FRAT1, FRAT2, FUT4, FXR2, G6PC1, GATD1, GCC1, GEMIN4, GGA3, GIT1, GMEB2,
GMIP, GNA11, GORASP1, GPAT4, GPN2, GPR137, GRK6, GTF2F1, H6PD, HCFC1, HCLS1, HIRA, HPS1, HSPBAP1, HTRA2, IKBKG, IL17RA, ILKAP, IMPDH1, INTS15, INTS5, IP6K1, IQCE, IRF4, IRGQ,
ISY1, JMJD4, KANSL2, KAT8, KCNAB2, KCNE1, KCTD2, KCTD5, KDM2A, KHSRP, KLHL17, KLHL36, KMT2B, KRI1, KRTCAP2, KTI12, KXD1, L3MBTL2, LAT2, LEMD2, LETM1, LILRA2, LIN37, LINGO3, LPCAT1,
LRRC41, LRRC47, LRRC8A, LRWD1, LTBR, LTO1, MAFB, MAML1, MAN2B1, MAP1S, MAP2K7, MAP3K3, MAP6D1, MAPK7, MARK2, MBD1, MCOLN1, MED26, MEN1, MEPCE, MFSD12, MGRN1, MIER2, MIIP, MINPP1,
MKNK1, MLLT1, MMP25, MMS19, MOB3A, MON1B, MRGBP, MS4A4E, MSL1, MTA2, MTCH1, MTG2, MTMR3, MYD88, N4BP1, NADK, NAGPA, NAIF1, NCOA5, NDOR1, NELFA, NGDN, NLRP12, NMT1, NOL8,
NOL9, NOM1, NOTCH1, NPLOC4, NQO2, NRF1, NSUN5, NUP188, NUP50, NUP62, NXF1, OTUD5, P2RX5-TAX1BP3, P2RY11, PCID2, PCK1, PCNX3, PDCD6, PEAK3, PFKFB4, PGS1, PHAF1, PHC2, PHF12, PHKG2,
PHRF1, PI4K2A, PIAS4, PISD, PLAGL2, PLEKHM1, PLEKHM2, PLOD3, PMPCA, PNPLA6, POGK, POLG, POLR3D, POM121, POM121C, PPAN, PPP6R1, PRCC, PRKAB1, PROSER1, PROSER3, PRPF31, PRR14, PRR3, PRRC2A,
PSEN1, PTCD1, PTDSS2, PTK2B, PUS1, PYCR2, PYGO2, QSOX2, RAB35, RAE1, RANBP3, RASGRP4, RBM10, RBM17, RETREG3, REXO1, RFX2, RGS19, RHBDD3, RIPK1, RMND5B, RNF135, RNF215, RNF220, RNF25,
RNPS1, RPP38, RTL10, RUFY1, SART3, SBF1, SCAF1, SCAMP4, SCAP, SDF4, SEC16A, SEC61A2, SENP3, SESN2, SETD1A, SETD1B, SF1, SGPL1, SH3BP5L, SHKBP1, SIRPB2, SIRT6, SIRT7, SLC12A9, SLC29A3,
SLC35F6, SLC36A1, SLC38A10, SLC38A7, SLC39A13, SLC5A6, SLC66A1, SLC7A7, SLC9A8, SMARCD1, SMARCD2, SMPD4, SNAP47, SNX11, SPHK2, SPI1, SPSB2, SRCAP, SRRT, SSH2, STAB1, STAT5A, STAT5B, STAT6, STK35,
STRN4, SUCLG2, SUPT16H, SURF6, SYDE1, SYVN1, TADA2A, TAF8, TANGO2, TAOK2, TATDN2, TBC1D10B, TBP, TBXAS1, TECPR2, TEPSIN, TERF2, TET3, TEX264, TIMM29, TIMM44, TIMM50, TJAP1, TMEM115, TMEM150A,
TMEM201, TMEM213, TMEM222, TMEM236, TMEM86B, TMUB2, TNIP2, TOE1, TOP3A, TOR1A, TOR2A, TP53RK, TPRA1, TPST2, TRAPPC14, TRIM11, TRIM27, TRIM28, TSC22D4, TSPAN16, TTC38, TXLNA, UBALD1, UBE2J2, UBN1,
UBXN2B, UPF1, URGCP, USP22, USP3, USP42, WAS, WDR20, WDR37, WDR5, WDR55, WDR81, WDR83, WHAMM, WIPI2, WIZ, WRAP73, XPO6, YTHDF1, ZBED4, ZBTB34, ZBTB39, ZBTB49, ZBTB7A, ZC3H18,
ZC3H3, ZC3H4, ZC3H7B, ZDHHC18, ZDHHC7, ZFP41, ZFP92, ZFYVE27, ZNF142, ZNF202, ZNF212, ZNF263, ZNF282, ZNF286A, ZNF316, ZNF317, ZNF319, ZNF354A, ZNF398, ZNF408, ZNF446, ZNF557, ZNF574, ZNF576, ZNF579,
ZNF646, ZNF653, ZNF671, ZNF687, ZNF689, ZNF696, ZNF7, ZNF707, ZNF71, ZNF764, ZNF766, ZNF777, ZNF778, ZNF783, ZNF786, ZNF8, ZNF865, ZNHIT2, ZSCAN22, ZSCAN25, ZSWIM1, ZSWIM8

Transcription factor: ZNF746 (zinc finger protein 746)
